Relations of Homo sapiens GRB7 in MSigDB transcription factor motif sets, through Pathway Commons

GRB7 has its expression controlled by CUX1; ETS2; ETV7; FOXA1; FOXC1; FOXD3; FOXF2; FOXI1; FOXJ1; FOXO1; FOXO3; FOXO4; FOXQ1; GCM1; HNF1A; HNF4A; MEIS1; MYOD1; PAX4; POU6F1; SP1; STAT5A; TCF3; TFCP2.